abnormal platelet activation
Rattus norvegicus, Rat Genome Database, Mammalian Phenotype annotations

anomaly in the series of progressive, overlapping events triggered by exposure of platelets to signals from subendothelial tissue, including shape change, adhesiveness, aggregation, and release reactions; when carried through to completion, these events lead to the formation of a stable hemostatic plug

Identifier: MP:0006298
Parent terms: is a abnormal platelet physiology
Child terms with annotated genes: abnormal platelet aggregation (1)

Genes whose perturbation gives this phenotype (1):
- Gla (galactosidase, alpha): PMID:34320241
